Transcription factor: SPDEF (SAM pointed domain containing ETS transcription factor)
Species: Homo sapiens
Database: TFLink, small-scale evidence

Targets (12):
- AGR2 (anterior gradient 2, protein disulphide isomerase family member): chromatin immunoprecipitation assay, inferred by curator [GTRD, TRRUST]; PMID 19786015, 29087512, 27924024
- CDH1 (cadherin 1): inferred by curator [TRRUST]; PMID 23449978, 29087512
- FZR1 (fizzy and cell division cycle 20 related 1): inferred by curator [TRRUST]; PMID 23449978, 29087512
- KLK3 (kallikrein related peptidase 3): inferred by curator [TRRUST]; PMID 17483333, 29087512, 16237704
- KLKB1 (kallikrein B1): chromatin immunoprecipitation assay, inferred by curator [GTRD, TRRUST]; PMID 29087512, 27924024, 17483333, 16237704
- MMP9 (matrix metallopeptidase 9): inferred by curator [TRRUST]; PMID 22761428, 29087512, 20550708
- MUC2 (mucin 2, oligomeric mucus/gel-forming): inferred by curator [TRRUST]; PMID 19786015, 29087512
- PLAUR (plasminogen activator, urokinase receptor): chromatin immunoprecipitation assay, inferred by curator [GTRD, TRRUST]; PMID 29087512, 12907642, 27924024
- RETNLB (resistin like beta): inferred by curator [TRRUST]; PMID 19786015, 29087512
- SERPINB5 (serpin family B member 5): inferred by curator [TRRUST]; PMID 29087512, 12907642
- SPINK4 (serine peptidase inhibitor Kazal type 4): inferred by curator [TRRUST]; PMID 19786015, 29087512
- SQSTM1 (sequestosome 1): chromatin immunoprecipitation assay, inferred by curator [GTRD, TRRUST]; PMID 12700667, 29087512, 27924024
